Gene set: monosaccharide metabolic process
Species: Homo sapiens
Database: Harmonizome dataset GO Biological Process Annotations 2025
Description: The chemical reactions and pathways involving monosaccharides, the simplest carbohydrates. They are polyhydric alcohols containing either an aldehyde or a keto group and between three to ten or more carbon atoms. They form the constitutional repeating units of oligo- and polysaccharides. (Gene Ontology, GO_0005996)
Link: http://amigo.geneontology.org/amigo/term/GO:0005996
Set type: biological process
Association: gene-biological process associations from curated gene annotations
Measurement: association by literature curation

Genes (8):
FGGY, SLC23A1, GSTO2, SLC2A3, GSTO1, CLSTN3, SLC2A1, GAL3ST3
